Factor: EHMT2 (euchromatic histone lysine methyltransferase 2) (part 1 of 4)
Species: Homo sapiens
Database: GTRD 20.06
Method: at least one ChIP-seq meta-cluster of the factor in the promoter, -1000 to +100 bp from the transcription start site

Bound genes (11940):
ENSG00000228175 SPACA9 NAA80 ZDHHC18 ABHD5 FAM161A ENSG00000269590 ZSWIM8 ENSG00000164053 IFNA20P DISC1 GNPDA2 CAPN8 RAB27A FHL1 MAPK8IP2 ROPN1L IQCE LEPR TEAD1 LINC01555 SENP6 USP2 GUCY1A2 C19orf47
ENSG00000196605 APPBP2 NANOS1 NRP1 PARD6A FANCL TMEM123 RO60 ENSG00000204685 TMEM128 STK36 ACSM1 GPT2 SYNGR2 AC024575.1 ENSG00000279410 NR2C1 SCD TRIM8 MIR4488 AC012313.7 AL360267.1 RANBP2 NRG4 ENSG00000256500
COPS8 DKKL1 BCAT2 LINC02572 FHIP1A ENSG00000256825 DCAF12 SULT1C5P DLG1 RPS6KB1 FAM110A MIR548X2 UBTF SMAGP ENSG00000264630 FLYWCH2 HAGLR ZDHHC9 MMACHC CETN3-AS1 SOS1 LOC101926907 LETM1 DHRS4 TMEM39A
SERGEF HLF FMNL2 ENSG00000250222 ENSG00000260430 ENSG00000254678 TRMT2A LTV1 USH1G ZNF778 MSL2 MPLKIP LYAR SPCS2 C5orf63 ADAM17 BRINP1 NTAQ1 AC008443.3 ENSG00000223725 HBP1 MIR378A C5AR2 ENSG00000255085 SF1
CCNJL PARAIL CA13 AL354919.2 MAP3K15 TIGD6 MAST4 ENSG00000259251 GADD45A PPM1F TGFBR2 PPP4R3A CIMIP6 HDAC4 USP24 SFR1 TNFRSF10D ENSG00000237163 CAGE1 GLIPR1L2 ENSG00000246095 NHLRC2 REP15 ENSG00000258425 GPR153
AP006287.2 ENSG00000224235 CCNL1 MYO1D TPRN STK33 ENSG00000166848 ENSG00000213888 PGGT1B SMG7 ENSG00000226535 CRTC3 HSD17B4 CCNJ MAPK8IP3 CRIM1 CTXN2 ZNF362 RNF170 SSTR5-AS1 LINC00472 PDZD7 CENPM KLHL21 BAZ1B
CARHSP1 EFCAB14 MZF1 ENSG00000282501 UCKL1 CHD8 CDK6-AS1 RPS19BP1 SNRPN AC083843.2 INKA2-AS1 NCLN SLC13A4 COX18 CIDEA DAW1 ENSG00000249996 FAM151B-DT NEU3 CA8 MTHFS CARHSP1-DT CYP4A11 RILPL2 CELF2
SLC4A8-AS1 NAGLU ASB13 ENSG00000232065 MFSD1 ENSG00000219666 LOC124900562 ACAA2 INAVA OGA RASL10A AC083836.1 PPP1R35-AS1 FAM13A TSC22D3 MXI1 EML2 ENSG00000259827 RAB7A CCDC71 AC027018.1 LINC01474 H4C5 USP21 MRPL1
ENSG00000227028 AC011373.1 LNC-LBCS HTRA2 RNPS1 JMJD7 ITPRIPL2 ARHGAP17 HDAC8 RPL23P8 ENSG00000233328 ZMPSTE24 LINC01144 PIGV ASXL3 SUCLG1 PBRM1 SYS1 ENSG00000244239 PIERCE2 SKIDA1 AL162497.1 RBM47 ZFP69B MRPL55
RNA5SP60 KLHL20 EDARADD RNU7-156P JADE1 EHHADH SMAD2 MINDY3 TARS3 NAGK SUGP1 ENSG00000240524 HYCC1 BTG3 GSTA4 ADD3-AS1 VPS8 DNAAF19 ENSG00000272931 SUOX NECAP1 PTGS2 PANK4 AC100793.2 RRM1
GAK AKIRIN1 MT-ATP6 GGA3 RSRP1 MIR652 TOP3B ATG13 GPR137B COQ2 SNHG5 PIGH RN7SKP182 LSM5 VPS35 FAM169BP NUMBL PTP4A1 STEEP1 AHSA2P FDPS KYNU IMMP2L COL1A1 CNOT6
ZIC1 ENSG00000243766 ENSG00000259630 SELENOOLP LIAS PPM1H TSHZ1 HINT1 SMIM28 PPP1R15B SIVA1 SBNO1 MAP3K4 PRH1-PRR4 FABP5P6 LIPM AC139493.2 PLAGL2 SYCP2L CCDC7 SHLD2 TOE1 MYO1B VPS25 RMC1
MT-ND6 CNN2 SLC4A4 SLC12A6 LHX3 PRM3 RBBP4 FNIP2 ROR1-AS1 PSME3 ZNF497 PALB2 MINDY1 TRIM28 NBPF15 ENSG00000233491 LINC01089 LINC03015 POLR2G PLCH1 ENSG00000258503 GTF3C5 CHADL TMEM272 PRIM1
FMNL1 SMTN ENSG00000270024 ENSG00000228825 ENSG00000168852 RALB ZMYM3 HDAC5 KCTD2 MT-TN ENSG00000272154 YWHAZ CHMP4B FRY MIER3 MAPKAPK5-AS1 KCNG2 WDR70 DHRS4-AS1 ENSG00000272933 PPP3R1 HELQ UBA52 TMEM184B ZFAND2A
YY1AP1 RBMX2 PDZD2 IL23R EXD1 DPP3 LINC02181 COMMD2 LINC01671 SPTSSA LYPLA2 NCOA7 PCAT19 SLC17A3 RRM2B ZNF106 ENSG00000188185 PRXL2B DUS1L NAA38 ENSG00000223704 ENSG00000281656 LSM8 RAB39A GLUD1
KLHDC1 ENSG00000244076 MME DUSP7 ENSG00000265028 SPAG17 RPL23AP79 PDF ADTRP SYPL1 REPS1 NUBPL PAPSS1 NEMP1 MIR4428 EDC4 CHEK1 THOC5 CDC40 EIF3B FBXL16 ENSG00000236703 PHLDB2 PDCD6 ZNF483
CYLD USP5 PDE7B CHRNB1 CSNK2B ENSG00000233396 AC025766.1 ZNF740 ENSG00000234206 RECQL4 NTMT1 AL390866.1 ZNF135 ENSG00000245750 TTLL11 NIP7 POLR2J3-UPK3BL2 ITSN1 MIR4525 KDM4C CCDC91 ENSG00000256221 ZNF778-DT TUBGCP4 PWP1
RPA2 METTL25 SLC25A27 CHIC2 ENOSF1 ZNF471 ZFC3H1 KTN1-AS1 NID1 ZBTB48 SREK1 NME9 SGMS2 ING5 MIR5698 SP110 SUMO3 TKT PATL1 GNAS-AS1 MSANTD4 LACTB DACT1 TTLL7 ATP6V1C1
TCTA ENSG00000250299 NEUROG2 NUTF2 LRRC14 ELL SVEP1 PCBP2 PRDM10-DT SSU72 LINC03009 AC009107.1 ENSG00000266501 EEF2 PCDHGB7 TEFM MAPRE1 UBXN2B ENSG00000265451 PTPN12 RNA5SP477 HDAC9 ZRANB2-DT ENSG00000231793 OXA1L
CDC42EP4 RIOK1 RPL37P9 CPD RB1-DT CCDC28A MOB3A AC245014.3 POGLUT1 PLA2G6 MELTF-AS1 NOL4 SIRAL2 OSBPL3 SUPT6H CD82 NDRG1 PTPRG TJAP1 AL139286.2 PDLIM7 TMEM50B FLVCR1-DT ZNF566-AS1 REEP4
GLIPR2 ENSG00000282381 WDR47 AL691482.3 RUNDC3A ETV4 CADM1 AF129408.1 PAQR9-AS1 RN7SKP175 DRC8 POLH ENSG00000237753 LOC105369306 KAZALD1 TAFA2 BGLAP ENSG00000262879 FBXO25 ENSG00000279865 HACL2 AGAP1 FAM66C ENSG00000283411 ETF1
KLHL32 NARS2 AC093424.1 MEIS2 MYB FAM237A CNOT8 SYF2P2 IFT22 AC006141.1 TSPAN18 SETD1A ENSG00000266904 CDK15 SHLD1 LINC01586 SLC7A5P1 MIR301B ENSG00000279024 AC096558.2 LYNX1 LINC02454 HIKESHI ST6GALNAC5 YIF1B
VPS13D HAR1B RNA5SP125 STPG1 ANKMY2 DPH3 MIR137HG NT5C2 GNL3 ENSG00000283219 AC004832.4 RBPJL GNPTG LAMA4 RBM12 SNRPB LOC101927702 AL136115.1 TUBB8 MLEC BMP7 CCDC30 CELSR2 ENSG00000244153 ATL1
ZNF396 KIAA1671 HMGB1 MUL1 SECISBP2L TRAPPC12 LMF1 OSTM1 UQCC5 AC090607.5 RN7SL647P LOC392787 SIK2 ENSG00000272710 CKAP2 ENSG00000249519 AC010976.1 ENSG00000283515 ENSG00000273724 CDV3 ZNF251 ERGIC1 ALKBH3 MRPL13 EIF4G1
ABHD12B IGF2R ZFAS1 H2BC5 METTL23 POLR2M MTA3 AEN TPM4 ACSS1 CUTC NDUFA11 DYNLRB2 CNNM2 AL807740.1 AC032019.2 AC118553.1 DHX30 UQCRHP4 PSMG4 LINC00364 CLIP1 AL136982.7 BIRC5 SAP30L
PCLAF KRTAP19-1 CA5B FBXO10 STXBP4 DCAF15 MIIP AC007405.3 GDI1 CDC42SE1 TIRAP CSAD ENSG00000206828 ENSG00000273299 MTRES1P1 AP001160.3 ENSG00000271380 TMEM39B PBOV1 ENSG00000236894 EEF1A1P4 SH3D19 CMTR2 STC2 MRTFA
SLC7A6 AL356488.2 LINC00705 FCSK VNN3P MRPS14 LOC107986448 YTHDF1 CRY2 AC098934.4 AC087388.1 BRPF1 ENSG00000264668 AC015878.2 MTUS2 DHX32 RABGGTB COCH POFUT4 CDK6 AC239800.2 ZBTB11-AS1 TLCD4 ZDHHC1 PUM1
CCDC47 RASAL2 RIDA DMAC1 ABI2 SPTLC1 LINC00662 MLF1 SGCB TP53BP2 STON1 CCPG1 ENSG00000233720 GPC5-AS1 PLXDC1 SAMD11 TMEM64 FLCN UBR4 ENSG00000237494 PLXNA3 ZNF280D DAGLA CHST12 GPR149
DUSP14 PANX2 LSM7 ENSG00000250677 MIS18BP1 NAT9 PRR3 NDUFB8 LPIN1 RN7SKP285 GCSH SUB1 CSPG4P13 PUS10 MCFD2 ZNF335 DSC2 SEMA3B KCTD21-AS1 LZTS1 RAB8A MCMBP HERC3 GNL3L COA8
CCDC142 ENSG00000261459 RXRB RHBDF1 ENSG00000283352 CDHR2 LRRC7 ZNF579 AC096536.2 ODC1 MED19 SLC29A1 TUFM C5 PEF1 ENSG00000232849 TMEM51 SUPT5H CIDEC ANKRD26 MAP3K9 SOSTDC1 ISCA2 MRPL21 ACBD4
IL18R1 TMEM150A ENSG00000257289 EBLN3P PRLH ZNF511-PRAP1 CDC25C ENSG00000236514 DYNC2I1 RPL32 OGFOD3 IARS2P1 RGMA CNNM4 ENSG00000225264 ENSG00000239969 LASP1 ENSG00000278896 NPRL3 ENSG00000225880 PRRT2 TSC22D1 MIR320A CMTM7 LIMK1
BMPR1A NIPAL1 ENSG00000203709 ENSG00000223546 TBCB DUS4L GPBP1 MCRIP2 CPSF2 TRIP10 WDR12 PVRIG AEBP2 ENSG00000250202 IDH3A RPL23AP5 CHP1 SPEG NF2 MTA1 EDRF1-AS1 SOCS4 ENDOG JPH3 ENSG00000271180
CDK7 RIBC1 CSTF1 RMP24P1 SEL1L PDE4D ENSG00000234626 ULK4 ERBB2 RPRD1A ENSG00000196301 RPS27L MIR153-1 SKAP1-AS2 RAPGEF1 ACTR10 CTSA GGA1 TET3 ITGA3 SERPINB6 NAPRT MTDH LSM1 LOC107985532
TBC1D31 PEX11B AL109811.4 SNORD104 UCHL5 ICA1L MIR1246 EHD2 ETV5 AC009743.1 CFAP68 LINC03052 HSD11B1L LUM MYL6 PCYT1B TULP3 KTN1 TPCN2 TMEM108 ASPSCR1 TIMM21 TXNRD2 VRTN AC011498.1
NPHP3 AKR1A1 CFAP418 LINC03011 GRM7-AS3 LINC01007 MBD3L1 GMDS-DT AKAP3 TASOR BAZ2A HSPE1-MOB4 HES4 TTC21A TPM2 ALAD LRIG3 MED17 PAK3 MTERF2 KIF3B CCDC28A-AS1 CHCHD7 AMY2B MRPS15
MINK1 7SK ENSG00000226472 GPR6 ENSG00000105889 ENSG00000267265 RHBDD2 GGPS1 ENSG00000238290 SYT2 ENSG00000266933 HSF2 RGS9 MPST TBC1D2B STEAP1 SNX21 AC006213.2 BPIFA4P MRPL10 SEZ6 ENSG00000226944 ZNF300 RPS26 ENSG00000267140
WDFY3 TSSC4 VKORC1 LOC105370103 CEMP1 ENSG00000213032 C3orf38 AP001412.1 MIR3193 LNPEP MTERF3 KCNQ2 VTI1B ENSG00000257488 DNAJC9 SLC35F6 ENSG00000278077 METAP2 CFB BLOC1S3 LYRM2 P2RX6 ZBTB35 KCTD11 ALG8
ENSG00000236957 EXO5 RIPK1 RSPH1 KANSL2 CDH2 AC009831.1 RNA5SP429 ZNF487 RNU4ATAC AC136489.1 FBXW11 ANK3 STX18 ENSG00000225138 ENSG00000257135 NT5C BRD2 SLC16A10 KLHL24 SENP1 CYP2E1 DNPEP PSEN1 MARCHF7
ENSG00000273062 PRPF8 LIMD1 CBY1 ENSG00000232105 KANK3 LIG4 ENSG00000227036 LOC122526780 HDDC3 ALDH1B1 ENSG00000253784 PSMC4 ENSG00000271853 ENSG00000270177 TBC1D20 ENSG00000229486 ZNF274 SLC1A3 ENSG00000232104 CCL20 ZNF554 PIGX BLOC1S1 FLJ38576
ZNF627 RNU5F-8P PRSS23 ENSG00000269961 LOC105370532 PHF12 CARD6 FRMD8 SPAG16 TRCR1 DHCR24 RPL23P6 AL355472.2 ENSG00000283549 NFKBIB C6orf62 WWP1 HAUS1 TMCO4 APPL1 HYLS1 MFSD8 CEMIP ASTN2 MED30
PTPN23-DT RNFT2 ENTPD5 LPAR5 SYT12 CCDC169 RFC2 ENSG00000270330 VCF1 SKIC8 ENSG00000232909 CNIH2 SEC14L1 SLC4A8 SCN4B MAD2L1BP PSMD11 SLC41A3 CTNNA1 TOX4 IFT27 MAN1B1 UBL7 RNU6-1013P MTUS1-DT
COMMD9 AC016405.2 MTRF1L CHPF ZSWIM2 RASSF5 TMEM250 DPP6 ENSG00000273269 CA15P1 C15orf40 CIZ1 AL136172.1 CCDC110 TRAV12-1 ENSG00000272525 ENSG00000230739 RPH3A PRKG1-AS1 UBB SEC14L2 ESPL1 AC090826.2 TRPM7 SRRM3
LOC100506444 ACOT11 HSD17B1-AS1 ENSG00000259093 MSANTD2 CCDC32 SEZ6L BROX AC027307.1 HAUS4 AL139035.1 SPART SMARCAL1 SLC9B1 PABIR3 MBTPS1 ZSCAN32 NOX5 FRMD5 RAF1 RAB31 CSPG4 SLC2A1-DT TMEM274P LMBR1L
MSRB1 H1-0 ENPP4 NTHL1 ZNF687 ENSG00000228782 SHROOM3 PCNX4-DT ENSG00000269145 TWF1 MAP4K3 FGF9 UTP3 AC013546.1 AL158151.3 PAIP1 BUD23 HSD17B14 NCKIPSD FADS1 AC245088.2 BBS1 FGF12-AS2 TTN USP48
GPR37 TLE4 PAQR5 BOLA3 PPP1R42 SLC25A53 RPS15A FAM20B DNPH1 RAB17 GBA1 TMBIM6 DUSP19 ACAP2 SDC3 ABHD3 OAZ3 ZNF35 TBC1D10B ENSG00000229970 GARNL3 UAP1 CENPN RNU6-1289P KLHL18
ADD2 CPLX2 P3H2-AS1 MEF2D RNA5SP492 WDR83OS SRPK1 MAP3K7CL ATR SNHG21 ZBTB39 EOLA2-DT ENSG00000251015 GSTA3 NOTCH2NLA SLC2A11 ENSG00000240790 CNOT4 ENSG00000265342 ATG5 MED29 GNPTAB USP42 AC114501.3 CCDC159
SCARNA16 ENSG00000273536 GON4L ZNF596 AC008667.3 GTF2A1-AS1 ENSG00000224358 ENSG00000235010 DACT3-AS1 CPLX1 PCBP1-AS1 HACD1 TSPAN13 LOC101929566 DNAJC25 HHIPL2 ENSG00000249898 GIHCG AL157392.5 ENSG00000215154 MT-TS2 WDR35 ANP32E RORA-AS1 COG1
THUMPD3 AGA PET117 SDR39U1 SNED1 PSMD6-AS1 AL137060.3 ARNT2-AS3 LINC01332 KIF17 ZFYVE21 ENSG00000257198 CYP1B1-AS1 HOXB3 AL161729.1 PTGFR HMG20A TDO2 ENSG00000254692 RNF103 SLC2A1 FNDC11 CLASP1 AKAIN1 IL22
MFF THBS3 NCBP2L VCP MTX3 ENSG00000270316 TANC2 DNAJC17 ASH1L BMP8A ENSG00000258077 MYCBP H3P33 GYG1 STRN PCSK2 CFAP65-AS1 LOC124902629 CSE1L ENSG00000259984 ILDR2 UTP4 AC009961.1 DIP2B ENSG00000259702
ENSG00000213383 P2RX5 RPGR ROMO1 AL138831.2 AFG1L AC091133.1 RPL36A-HNRNPH2 DNAJC1 OSBPL7 ANKRD52 MAP3K12 OSBPL10 PPBPP2 ENSG00000218586 RSF1 MIR3939 ENSG00000277427 MIR132 MMP15 MECOM SHISA2 EBI3 STAG2 ZBED5-AS1
CCT8 ABHD11 HAUS5-DT CENPS-CORT ENSG00000260742 WASH3P ENSG00000231154 PRC1 ZNF584 RAB5B DNAJA2-DT KCTD8 SUPT16H PAFAH1B3 AL355581.1 SMIM2-AS1 SYN1 ZNF350 ENSG00000228903 AMPD2 ENSG00000257921 ENSG00000224069 HSPG2 SEPTIN7P1 ERRFI1
DUSP15 SRD5A3 KCNK1 QSOX1 CCT6B DIDO1 ENSG00000180385 FUCA2 H3P32 SH3GLB1 HIF1AN PIAS4 GRHL2-DT ENSG00000224162 CARD8-AS1 CALU ABHD14A ENSG00000130703 AL023803.3 OSCAR BSDC1 PTBP1 IFT80 IKZF2 CYTH3
ENSG00000228327 DPCD DNAL4 POU2F1 RNU7-27P KLHL28 MCF2 ZBTB10 MFSD6 SCN2A LINC00373 ENSG00000258017 CAMKMT HNRNPK PPP4R3B SLC25A37 ATOSB NEK2 ENSG00000280890 NDUFS2 SS18L1 NUCB2 PPP1R13B CDKL3 SECISBP2
MTCO3P12 VPS13A CDT1 PDPK1 ENSG00000231547 BLOC1S6 AP000911.1 LINC02523 ZNF436-AS1 NPTN DSCAML1 PMS1 LOC124903667 NCAPH2 TEKT2 HNRNPH1 LCE2A PHLPP1 AC022509.4 PLPP1 MRPS31 PIP5KL1 EIF2AK3-DT SH3TC2 MYCN
TSPAN15 CTCF DPM2 C5AR1 SYNCRIP PITX1 SLC60A2-DT CLMP VPS50 ZNF431 INPPL1 ENSG00000219930 TRAF2 COL4A6 NUDT2 CTNND2 KPNA2 C1orf220 GSK3B SKA3 CHPF2 TRAPPC10 ATP5MC3 ARSA MESD
FAM187A AC073263.2 STK24 GRK6 NHEJ1 FANCM SCARNA17 CCDC57 MAPRE3 ATP5F1B MAP3K5 TEDC2 CCDC102B E2F5 PRUNE2 VKORC1L1 GATA2 SEMA7A LOC124904154 TMEM42 CPB2 ARMCX5 DDX11L10 MSL3P1 ZNF7
ERCC3 AGPAT3 APH1B AGTRAP RIMS2 TAP1 ENSG00000254352 PHF10 FAM174B RN7SL2 SEC61B BARD1 EFNA5 CYP2U1 ZNF830 MRC2 SH2D3C PTPRR PRMT5 SLC19A1 ENSG00000223982 MRFAP1L1 ENSG00000283265 ENSG00000270098 SLC35G1
MIR490 CNGB1 MIR17HG OXA1L-DT SELENOS RNA5SP304 TMEM203 ERCC1 GALNTL6 REST RADIL NDUFB3 NHS ADGRV1 PNN ENSG00000272772 AMN1 HDAC2 SERTAD1 FBXL6 IK AC114488.3 SNCAIP OXCT1 CTDP1
LOC128071543 RSPH4A DHX37 HPS6 LMO4 LONP1 COG4 MMS22L MAPK1IP1L GIN1 RABEP1 GOLIM4 MTND2P30 CCDC51 MLLT1 ENSG00000227141 MGC16275 PABIR2 DNAJC7 ENSG00000260669 ENSG00000224647 RBM7 EPHX1 SNX15 HASPIN
AL133467.2 ENSG00000271855 NEU1 SIDT2 NUP43 NUP188 MRPL48 DCUN1D2 ENSG00000225027 KIF1C ENSG00000271400 MRPS2 LINC01132 AL360270.3 SCAMP1 PPIL2 C2CD2L ENSG00000248528 TMTC1 SPATA6 HOMER2 LINC01664 LRRC37A3 ENSG00000249240 IMPA1
MET LSM14A DYRK1A CEP95 ESD CNOT1 TSTD3 PYCR3 NAXE ATF1 PPA1 UPF2 C19orf73 ALKBH2 SDC2 ACYP2 UQCR11 MDN1 RTF2 MIR3927 ARAP1 H2AC17 UBE2O RBM27 SAR1A
SLC15A4 RNF215 ZNF337 PSMC5 PHKB PHOSPHO1 TLNRD1 FBF1 MIR5188 SEC61G FREM1 DNAJB6 CEP170 SDCBP LOC105371240 LIN54 LINC02356 NUDT10 C18orf32 TRBV7-7 ZSWIM4 SUCLA2-AS1 TRAM1 LRIG2-DT JMJD4
CDC27 SRPRA ENSG00000273004 ENSG00000280241 SOS2 FDX2 MROCKI MRPS33 RNF185 MRPS30 LSP1 STON1-GTF2A1L SH3PXD2A LIPA DSG1-AS1 MSTO1 FAM174A-DT ACAP3 RPL29 RHBDD3 ATP11B ZNF514 HCG27 MR1 KNOP1
ZNF180 HAUS5 RBBP8 TMTC4 MIR3945HG RPP14 PPIB NSMAF KLLN ZBTB6 IGHMBP2 KRABD3 YLPM1 TRMT10C DHX40 VGF DCT TRIQK NACAD NDUFA9 PRKDC PSMA7 ASMER1 GTF3C4 RPRD1B
DAB2 ENSG00000226968 NIPSNAP2 AC091133.3 ARL2 SMARCD1 PHAX MAFB RPLP0 AC007375.3 HSPD1P12 GNE RAB22A BIRC6 DNAAF4 JAKMIP1 MC5R C1orf174 CCNT1 NINJ2 NSMCE3 AC090527.3 SLX9 FRAT1 ENSG00000271150
TMX1 EHMT1 ZNF384 ENSG00000271693 TSNAX ZNF561 ENSG00000268230 CR1L GALNT2 HGH1 ZNF678 DSG4 RELL2 CFDP1 FARP1 SLAMF7 CCDC126 SORT1 CRELD1 TNFSF4 DHDH PRDX1 SPTBN4 ENSG00000225914 ATXN7L3
ENSG00000263370 LINC01010 C1GALT1C1L MAK16 MORN5 AMMECR1L ENSG00000139323 EDA DDX41 TPR CEP44 UBC IFT56 FOXP2 MRPL9 OTUD3 LINC01972 SUCLG2-DT KANK2 SMG1P5 GABRB3 SEPTIN7 ITSN2 SRSF9 PDE8A
RFC1 TSNAX-DISC1 PTPRD-DT PAFAH2 TOR4A JARID2-AS1 PLCE1 PIP4K2B DHODH EIF5A2 LOC105369329 GOLGA3 IFT25 EIF1B ENSG00000231856 LHPP ENSG00000271284 ZBTB8A ABLIM1 NME4 CHCHD2 RGS12 USB1 FOCAD CDKN2AIP
FAM228B TBX1 USP19 HSPA2 RAMAC CHGA MYO18A HHATL CDH2-AS1 CNOT9 RXFP1 DSCC1 ENSG00000273015 KICS2 PEX6 TARDBP SIAH1 RBM15-AS1 TMSB15A RAB3A RNASE11 RBM42 AC131956.2 EMBP1 CCNL2
SURF4 SLC31A1 EIF6 ACBD3 TMEM184C AC007881.3 ARHGDIA LRBA-AS1 NRXN2 MIR99AHG WNT11 CEP76 C22orf39 SRC CDC23 ENSG00000276586 FRAT2 KLHDC4 CCNH FRS3 EPHA5 DNAJA1 ENSG00000167774 FAM107B RBL2
PNPLA7 ECHDC1 SPRTN PTPRZ1 AC114956.3 RPS12 HOOK2 GSR EEF1AKMT3 RPS6KA1 ENSG00000254893 GSAP KMT2D HCN1 DBF4 ENSG00000258540 CECR2 EOLA1-DT EPB41L4A-DT ZNF684 PEX2 PRKAR1B ASAH1 RRP1 AJAP1
RPL19 IDH2 GDAP1 DET1 VIPR1 GPRASP3 GPX1 RNA5SP19 ADH5 PRRC1 HMGXB3 IFTAP CNEP1R1 IP6K2 ENSG00000227671 MAPK3 ENSG00000273049 ZNF354A LINC00473 LINC03146 RPL21P117 LINC01703 RNU6-120P FLVCR2 SYT5
HECTD3 KCTD9 DUT F3 AKR7A2 AC012366.1 NRSN2 CPLANE1 TSEN15 MIMS1 ERI3 KIF7 ENSG00000255234 ZNF821 DMWD PTH2R KLHL2 MAST2 AKT3 PEAK1 ENSG00000214796 INAFM1 ENSG00000269921 SEMA4D THOC2
TAB3 FICD AC211476.2 ENSG00000242358 CT75 UBA6 KDM6B ZNF603P SIPA1 SIN3B TCEAL3 ELOVL4 GMNN SMARCA4 COPS7A MT-CO1 GRHL2 LRATD1 IL20RB C9orf85 DNAJB5 IRGQ TMLHE ENSG00000229017 AC004948.1
NCAM1 TTLL5 ZSWIM1 ROCK2 ZCCHC2 ENSG00000261514 ENSG00000229052 PLEKHO1 RBM26-AS1 MAP3K2 KIF9 PELP1-DT GRK3-AS1 CRK LINC02961 PRTN3 PTK2 NSD3 RAD51C ENSG00000282278 TK1 UBE2K GALK1 ENSG00000144455 KCTD14
TSR1 ENSG00000237436 CARNS1 TMEM44 SLC9A3-OT1 INTS7 TAF15 SKIL MTF1 SETD6 HFM1 TIMM8B ENSG00000269038 SDAD1 CMAS PGAP4 PYGL RPL31P28 ENSG00000223473 BMI1 TIMM10 DDX53 ENSG00000234322 TTC12 CEP70
AL161757.3 PRXL2C ABHD14B SNAI3-AS1 TRIM39 SUMO4 CRBN CD59 DHRS12 ELK4 SEPTIN7-DT NUDT7 NDUFC2-KCTD14 TFAM MED10 MTTP BMF SPSB3 RNA5SP349 NUP62CL PRKCG ALG2 SLC8A1 DYNLT2 BUD31
TCEA1 LMNB1-DT AC009269.5 TAPT1 RPS3 ENSG00000260564 ZDHHC2 AC079209.2 SNX13 LINC01831 CSE1L-DT KCTD18 AC243829.1 AAMP CSNK1E ACP2 KLHL25 AC009133.2 ATF7 NTN4 ASH2L CILK1 EYA1 VDAC3 ZMYM4
FGFR3 FBXO28 PAWRP1 RTL8A ATP23 LRRC24 GMFG PLEKHG2 EXOSC5 LUC7L RN7SKP46 RCBTB1 RC3H1 FRMD4B AMPH ADAMTS15 ZKSCAN4 ENSG00000233797 DYNC2I2 NEUROD4 KCNIP1-AS1 MIGA1 IBA57-DT MATCAP1 NUP35
SLC37A3 LINC03007 FRRS1L ZNF559 EPB41L1 LINC02166 MIR4726 NGDN TMEM200A GTF2IP12 RANBP1 PLAG1 PTTG1IP MARCHF8 CLYBL TOR1B WDR26 ORC6 SAFB RNF20 APLF BOD1 LINC00560 TRBV22-1 COLGALT2
BRD3OS ENSG00000228404 ATP6V0C AHSA1 UNC50 EIF3D LINC00639 FKBP7 WDR33 MCAT WDR20 NFATC4 ADAM9 ZFAND1 MMP24OS FNDC10 PREPL TAB1 HYKK TNKS2-DT KCNH6 FAM110B THYN1 MGST3 CUL7
NCDN ATP5MF-PTCD1 TCP11L1 LOC105369147 RAB4A-AS1 KIF6 UBE2S CLPP NDUFA8 ENSG00000223768 ENSG00000234703 N4BP1 RPAP2 THSD7A ENSG00000203546 IRAG1-AS1 AZIN1 HSPB1 SGO2 AXDND1 MORN4 BCCIP RMI1 GMDS DNAAF1
RERGL KAT14 RNF169 RNF32 ENSG00000197376 COX5A SLC41A1 RCC1 POMT1 ATP11A AC079793.1 ALYREF ENSG00000279613 ATP5MC1 B4GAT1 USP31 RNU6-1242P MFN2 FEM1B MIR500A NEK10 PPM1N PLK2 MRPS30-DT MACROH2A1
MASTL MYO1E FADD MEX3C AMZ2 MAP9 DMTF1 NFIC CABCOCO1 AP2B1 AC061975.7 ENSG00000242735 ZFP62 CEP72 QTRT1 AC090587.2 SELENOF ANKRD23 ALG1 PNPO TM4SF19-AS1 NTN1 CEP164 RPL6P3 CABP1-DT
ARSB FBXW8 TEKT3 GNPDA1 SNORD27 HDAC3 USP30 EVI5 AL031848.2 ARL4A ENSG00000228917 DAPK3 MIR548AW STYXL1 MBD5 ABL2 VSTM2L CALB1 SCAP LEPROTL1 CBX8 RPS21-DT ACO2 SNTG1 PPM1K-DT
SEC61G-DT AL133304.2 SYNRG AL050320.1 CFAP77 ENSG00000255835 INHA ENSG00000265008 ENSG00000269026 CERT1 SNX5 AL451070.1 PARP6 LOXL1-AS1 SPEN MTCH1 MT-RNR1 OSBP2 ANKRD11 ZNF223 NSUN2 PPM1A SQLE-DT SLC35F5 TFB2MP1
GNL1 RIOK3P1 TSLIG3C ENSG00000223734 BOC CDK17 LINC00240 GALNT9 FGF18 PCGF3 ENSG00000236677 IGLVV-66 AC025278.1 AC012417.1 DMAP1 MTERF1 MIR9-3HG MIR3978 REEP2 VAPB HMOX2 PARP4 MARCHF9 RBSN HSPH1
ARPP21 GNAT2 DENND1B FAF1 CNIH1 MT-TY CIAO3 PPFIA2 EFHC1 PRSS30P KLHL17 CHST8 ENSG00000250562 COQ9 LCDR UQCRC1 MAGOH-DT MAFG ZNF786 ENSG00000225727 TAF4B MTMR7 TMEM232 IZUMO4 NUBP2
RBM27-POU4F3 ENSG00000225173 ENSG00000282827 ENSG00000234509 DOK1 IGFBP3 RBM48 ENSG00000265179 RPS2 MAPKBP1 VMA21 ENTPD8 MIR4664 BX322234.2 ZNF549 ENSG00000225039 AP3S1 USPL1 TSLIG3B AC091705.1 VDAC2 ZBTB9 ZFAND3 PGLS ENSG00000261886
FANK1 CDC42BPA ENSG00000236240 ENSG00000279772 LINC01885 BRF2 SPRY2 ENSG00000279370 C2orf76 DGCR6L ZBBX AC005523.1 ENSG00000248503 CAPN1 PRTFDC1 ENSG00000271880 TRAPPC2B PLCB4 MCEE ENSG00000267110 MIR3613 TUBGCP2 IDUA ESCO1 RDH10
CLTC FKBP3 PRKD2 NAB2 ALOX15P2 INTS3 ASNS LINC02955 CACYBP SKA1 ACSL6 LINC01210 TBC1D4 PITX2 SCARF1 TMEM117 RFT1 ANKHD1 RBPJ ENSG00000260735 ADPRHL1 ENSG00000235308 TSC2 TEX14 RAB40B
PIK3R2 OGG1 ZNF268 ENSG00000259788 TBC1D1 HYAL2 LRP12 AC104793.1 TRIM67 ENSG00000233044 ABR ENSG00000256950 ENSG00000229766 ATP6V0D1-DT PSMA8 LCOR SWAP70 PSMB5 DDX42 RBM33 ASIC1 CEP43 TTI1 ERICH6 PRKG1
PLPP3 HLA-DRB6 FOSB RUBCN RNU7-87P ENSG00000216775 ENSG00000105793 OIP5-AS1 ENSG00000283467 COG3 MPDU1-AS1 ZNF500 RNASEK-C17orf49 SEMA6A NFE2L1-DT REV1 SERPINI1 DDX56 MYL6B PTPN4 ENSG00000280734 SOD2 ZNF341-AS1 ELP2 ENSG00000260874
CENPS AC008760.2 LOC112268270 CLTA MIR4487 ENSG00000229140 POLE2 ENSG00000254483 ENSG00000274922 ZNF276 FYB2 AL133396.2 ZNF767P NKAPP1 ENSG00000115239 SPG11 STK16 RNF139-DT FALEC ENSG00000282111 CAP1 CRTC2 ARPC4-TTLL3 ZNF76 NR3C1
WASHC2FP ENSG00000218596 PTOV1 MRPL30 YAP1 HSPBAP1 LOC124900192 ENSG00000228933 GMEB2 CTLA4 AL138966.2 RNU6-535P DNM1 SPRYD4 RLIG1 SNHG31 GLCCI1 CAB39 TOB1 POGZ DEDD PABPN1 LINC02614 ZSCAN29 MTCYBP18
XPNPEP3 LRRC45 FASTKD4 TBPL1 SEMA3D DLL4 PC TTC23L WDR44 PCDH18 AC022201.2 RINT1 NUDT9 CHIT1 CEP192P1 MT-TR DLGAP4 RNASEH1 WASF2 SELENOH OPN3 RHBDD1 RPL41 COMMD10 FASTKD5
HSPD1 SFTPC RUVBL1-AS1 DIAPH2-AS1 DNAAF3 ELOVL2 ABCB10 ATP6V0CP3 C18orf54 BAD AC068580.1 IKBKB-DT CDKN1B CNN3 FLVCR1 SLC12A2 MEF2C SRGAP1 AC012615.1 MTND4LP12 QPRT ALOX5 RNU6-709P ENSG00000230641 NACC1
OSER1-DT MAP3K7 CD55 MAFF RAB12 VPS72 LGI2 GSDMD ENSG00000228283 YBEY ALDH1A2 SETD1B CCDC127 METTL1 UBIAD1 FOXRED2 FLAD1 RGS13 ASXL2 ENSG00000275645 FAM193B F11R AC243585.2 ESRRG NSL1
ENSG00000224664 AC127522.1 ENSG00000256720 PLK3 USP33 COA4 CD163 IMPDH1 KRT18P12 HJV URB1 PACS1 PFN2 CDC42EP1 LOC124904542 GPR108 ENSG00000255139 ENSG00000233483 TRIM33 RNU6-913P MIR3178 AGBL3 WAPL-DT MIR7156 NDUFB10
LMTK2 GRWD1 RNA5SP246 GTF2F2 SRPK2 ATG9A ENSG00000237705 CUX1 FASTK AC005332.1 ELAVL3 PTPRH CNP RPS21 ARHGEF17 AC104187.1 HS3ST5 STX11 ENSG00000259781 RBM19 GRAMD1C ENSG00000255966 FOXRED1 ENSG00000281955 PIAS2
FRMD6-AS1 NGFR GPR137C NUMA1 NAPSA CUL3 CYRIB GAS7 PYROXD1 ZXDC ZBTB21 PEA15 NELFA DLG4 TUBGCP3 ENSG00000170919 DDX59 ABCA7 CEP250 ALDH3B1 LRRC46 RPS6KA2 SPATS2 WDR11-DT SLC25A11
GID8 APP CHML SGO1P1 BDNF CENPP HEMK1 D21S2088E PET100 IL1RAP EDRF1-DT CXorf38 ENSG00000260101 THAP1 GPHRA DCTN1 HARS2 NAA50 ATP1A3 LUC7L3 WNK1 MAN2A2 KCTD20 ZNF668 ENSG00000258411
MRPS18C PRR14 PGPEP1 GPANK1 TRGV8 AC098614.1 LOC102723536 TTLL1 ENSG00000246898 SLIRP-OT1 ADNP IFRD1 ATP6AP2 TTC7B AC233992.3 SFT2D1 TLL2 DNAAF6 ENSG00000229989 SLCO5A1 GRM1 MYO1A SELENOW ZER1 ENSG00000271938
HOOK3 LOC100130548 IFNAR1 TMEM59L AURKAIP1 ENSG00000221990 RETREG2 GTF2IRD1P1 C8orf44 GUCY2C ABRACL MRPL52 C2orf78 ATF5 LACC1 ZNF576 GZF1 AC005332.4 PLCL2 AL162171.1 ENSG00000226532 CHD9 ENSG00000257159 RPL13A IQSEC2
NXPE3 ZCWPW2 CYBC1 TUBAP1 TRBV7-9 SEMA4G LOC124901995 GSTP1 NDFIP1 KIF22 AC106874.1 CENPBD1P LINS1 TMED7-TICAM2 BFSP1 GRM7 C21orf91 VAT1 C9orf72 MIR1302-3 ENSG00000230533 PPP1R9A GRAMD1B ING1 HS3ST2
MGAT4A SVIL H2BC15 FMO4 AL050403.2 RNA5SP179 RAB13 FXYD6 CC2D2B NDUFA5P3 ENSG00000184220 TMEM266 ENSG00000253677 ARAF MYL12-AS1 LINC02029 RPIA PPP1R21 TWNK XPO5 OTUD5 ERH AC242426.3 TTC16 DRGX
AL031432.3 PHF23 MPHOSPH8 KLHL11 CCDC112 OPA1 ENTPD1 TUG1 CYB5R5 GFRA1 SLC25A42 AC022778.1 DDX17 ENSG00000229931 PAXBP1-AS1 PCNX2 TMED9 RIPOR2 INTS13 ANKHD1-DT MAP7D1 KIAA0753 LIPG MIB2 ENSG00000233703
RPS3AP4 ACTL8 ENSG00000224471 BPHL GALNT10 SUN3 IQCF6 FERRY3 PPP1R3B AL159972.1 ENSG00000159239 SNRK GVQW3 POP1 ENSG00000267599 WDTC1 HIPK1-AS1 HACD2 DCUN1D3 LINC01690 CCDC43 TOR1AIP1 PEDS1-UBE2V1 SLC25A30 SLTM
ENSG00000254333 AC044839.2 SUPT3H RNY3P11 KBTBD4 ENSG00000283619 ENSG00000231564 FMC1 IPO13 AL157813.1 ENSG00000276763 LIG3 CPLX3 ENSG00000269646 MTUS1 TCEA2 RTKN2 ANO10 RPS6KA5 GTF3A IARS1 EYA4 ABCC10 HAT1 FAM114A2
AC008543.5 TMEM196 SMC1A POLG-DT SOD1 CDK11B MOB4 LNX1 MTSS1 PCBP3 DPH1 ENSG00000270775 ACP6 PFKM PDAP1 ENSG00000228350 ID2 NOMO1 HNRNPC CBLB FOXN3 ENSG00000253819 ENSG00000279306 RPL9 PRKAA2
TMEM94 TBCEL MPHOSPH9 FANCD2 MTAP RPL9P12 ENSG00000250666 RRN3 NEMP2 CD24 H3P30 EMG1 PAICS ACTR2 ITPRIP RNF187 MRPL18 SPHK1 GATAD2B TMEM135 WIPI1 PBX1 ZSWIM6 AC084211.1 FLNA
EIF2S2 CRADD DEF8 AKAP17A CEMIP2 CBR4 DNAJC6 TRGVB PARN KCNK3 AC079313.2 OBSL1 ENSG00000272145 LINC01739 CCDC13 LOC124901355 ORAI3 GUSBP11 B4GAT1-DT C11orf98P1 WDR41 CD72 POPDC3 LAMP1 PRPF38A
SORL1 ATP5PO TMEM127 IGKV2D-40 AC005901.1 NQO2 FBN2 NFIB CCDC174 MICOS10-DT MCM5 PCCB SNX24 TAF7L COG5 ARHGEF37 NDST4 SAP30 PARP16 WDR55 ENSG00000269546 DGKB ERVK3-1 UROD ETS2
UPK3B C1D LRFN4 ELL2P3 DHX33 ERICH3 ZNF547 ENSG00000215838 AC017083.1 OLFM3 SIPA1L3 MTMR1 CSNK1G2 AXL MYO1F GPR85 TMEM65 DHX35 RAD23B IPO8 AC011747.2 PKMYT1 ZNF3 UBE3B LINC00853
LINC03126 INO80D KRTAP4-9 PTK6 COMMD5 TSN DNAJB14 STMN1 PCNX4 CHFR ATP8A1 PFAS LYST LOC101927495 RGS19 TGFB1I1 ZNF48 RN7SKP196 P4HA2-AS1 RNU6-730P RLF FAM124A MIR3666 TRAP1 APIP
RESP18 MRPL50 NDUFS6 ACOX3 TOM1 HSD11B2 RAPH1 RC3H1-DT NPR3 XPC BCL2L13 HK1 RSRC2 ETAA1 AAGAB NUP214 MON2-AS1 PTPN14 LRRC37A IGSF10 IL18 SPTLC1P1 SLC38A4-AS1 ENSG00000232380 LANCL2
TAF13 ENSG00000186940 EIF2B1 SLC4A2 NPHS1 SLC49A4 MAP3K9-DT RNU6-1284P VGLL3 ENSG00000262633 AC007663.3 CDK4 ENSG00000264772 LOC105372430 GPR158 MAP2K1 ENSG00000267750 TLCD3B SLC38A2-AS1 HYOU1 ENSG00000213740 RANBP17 SUV39H1 SPAG4 ARPC1A
EHBP1 KANSL1-AS1 RAP1GAP HECTD4 DERL1 CCAR1 PJVK LAMC2 TRPC7 ADAM19 STIM1-AS1 HOXA6 CAMLG ALOXE3 OTUD7B RBM34 ENSG00000260443 MRPL11 ORC2 RNA5SP456 NR1D1 CBFA2T3 GCNT1 BAHD1 PTPN18
ZKSCAN7P1 C11orf24 OSBPL8 UQCC1 ZFYVE19 MED28-DT LOC101927687 LGALS1 UBA5 PCBP4 SNHG32 ZNF141 AC104985.1 DHCR7-DT LINC03013 TARBP1 PRORP TATDN3 ARHGAP29 SNX18 CAPS2 CERK ENSG00000233509 SRSF4 ENSG00000233806
ENSG00000257820 POM121C SMPD1 STX8 TSPAN4 PIK3IP1 UROS ANKH SMAD5 SOX9 BBS12 UBE2U BMP2 ENSG00000203497 AIG1P1 EIF1 PPP4R3B-DT VEPH1 DUSP12 MOB3B CPED1 ZBTB2 SHISA5 PTPA ZNF430
ENSG00000250231 LINC02889 RPL17-C18orf32 FTO SLC30A6-DT SCNN1B HPS4 METTL22 MAN2C1 PLEKHA8 SLC35D4 CCNE2 LEMD3 PIGU UGGT1 AZIN2 CYB5A TPPP3 EXOC8 CCNDBP1 PHTF1 TNS1 NEGR1 ENSG00000206090 SPINT2
